Organism: Escherichia coli K-12
Source: Gene Ontology annotations
Aspect: biological process
Evidence codes: IMP mutant phenotype

Genes annotated directly (2):
- bcsA (cellulose synthase catalytic subunit): acts upstream of or within, IMP PMID:18599830; IMP PMID:24097954
- yhjR (PF10945 family protein YhjR): acts upstream of or within, IMP PMID:24097954

GO term: bacterial cellulose biosynthetic process
The chemical reactions and pathways resulting in the formation of cellulose, a linear beta1-4 glucan of molecular mass 50-400 kDa with the pyranose units in the -4C1 conformation, as it occurs in certain types of bacteria, mainly Acetobacter, Sarcina ventriculi and Agrobacteria.
Identifier: GO:0090540
Synonyms: bacterial cellulose biosynthesis
Parent terms: is a cellulose biosynthetic process
